# stereocilium tip (GO:0032426)

Organism: Homo sapiens
Source: miEAA, GO Annotations indirect mature

microRNAs (97):
hsa-miR-3122, hsa-miR-219b-3p, hsa-miR-301a-3p, hsa-miR-3192-5p, hsa-miR-3689b-3p, hsa-miR-370-3p, hsa-miR-3918, hsa-miR-519e-3p, hsa-miR-6731-5p, hsa-miR-503-5p, hsa-miR-495-5p, hsa-miR-3127-5p, hsa-miR-4291, hsa-miR-302f, hsa-miR-6788-5p, hsa-miR-6799-5p, hsa-miR-630, hsa-miR-103a-2-5p, hsa-miR-3689a-3p, hsa-miR-215-5p, hsa-miR-6131, hsa-miR-133a-5p, hsa-miR-515-3p, hsa-miR-3160-3p, hsa-miR-6516-5p,
hsa-miR-30c-2-3p, hsa-miR-3612, hsa-miR-1-3p, hsa-miR-485-3p, hsa-miR-7851-3p, hsa-miR-138-5p, hsa-miR-550a-5p, hsa-miR-409-3p, hsa-miR-34a-5p, hsa-miR-7106-5p, hsa-miR-6722-3p, hsa-miR-650, hsa-miR-1827, hsa-miR-761, hsa-miR-3619-5p, hsa-miR-6893-3p, hsa-miR-4786-5p, hsa-miR-539-3p, hsa-miR-6785-5p, hsa-miR-30c-1-3p, hsa-miR-8085, hsa-miR-490-3p, hsa-miR-6511a-5p, hsa-miR-628-3p, hsa-miR-6513-5p,
hsa-miR-7977, hsa-miR-3913-5p, hsa-miR-4487, hsa-miR-148b-3p, hsa-miR-335-5p, hsa-miR-1909-3p, hsa-miR-4649-3p, hsa-miR-550a-3-5p, hsa-miR-214-3p, hsa-miR-4728-5p, hsa-miR-33b-3p, hsa-miR-940, hsa-miR-3692-5p, hsa-miR-922, hsa-miR-3689c, hsa-miR-4763-3p, hsa-miR-424-5p, hsa-miR-6878-5p, hsa-miR-7160-5p, hsa-miR-1910-3p, hsa-miR-1273h-5p, hsa-miR-6779-5p, hsa-miR-6808-5p, hsa-miR-152-3p, hsa-miR-1207-5p,
hsa-miR-5007-5p, hsa-miR-6894-3p, hsa-miR-375-3p, hsa-miR-383-3p, hsa-miR-6783-5p, hsa-miR-6499-3p, hsa-miR-192-5p, hsa-miR-148a-3p, hsa-miR-4276, hsa-miR-6780a-5p, hsa-miR-30b-3p, hsa-miR-298, hsa-miR-450a-1-3p, hsa-miR-1271-3p, hsa-miR-6893-5p, hsa-miR-558, hsa-miR-5694, hsa-miR-4763-5p, hsa-miR-149-3p, hsa-miR-455-3p, hsa-miR-887-5p, hsa-miR-6883-5p
